Organism: Homo sapiens
Source: Human Phenotype Ontology gene annotations

Genes with this phenotype in their diseases (71):
- AARS1 (alanyl-tRNA synthetase 1): Trichothiodystrophy (ORPHA:33364, occasional)
- ADNP (activity dependent neuroprotector homeobox): Helsmoortel-Van der Aa syndrome (ORPHA:404448, very frequent); ADNP-related multiple congenital anomalies - intellectual disability - autism spectrum disorder (OMIM:615873, 1/10)
- ALG11 (ALG11 alpha-1,2-mannosyltransferase): ALG11-CDG (ORPHA:280071, very frequent)
- AP2M1 (adaptor related protein complex 2 subunit mu 1): Epilepsy with myoclonic-atonic seizures (ORPHA:1942, occasional)
- CARS1 (cysteinyl-tRNA synthetase 1): Trichothiodystrophy (ORPHA:33364, occasional)
- CDKL5 (cyclin dependent kinase like 5): Atypical Rett syndrome (ORPHA:3095, frequent)
- CHD2 (chromodomain helicase DNA binding protein 2): Epilepsy with myoclonic-atonic seizures (ORPHA:1942, occasional)
- CHD8 (chromodomain helicase DNA binding protein 8): intellectual developmental disorder with autism and macrocephaly (OMIM:615032, 3/10)
- CHMP1A (charged multivesicular body protein 1A): pontocerebellar hypoplasia type 8 (OMIM:614961, 4/6)
- CLTC (clathrin heavy chain): intellectual developmental disorder, autosomal dominant 56 (OMIM:617854, 2/12)
- CNTNAP2 (contactin associated protein 2): cortical dysplasia-focal epilepsy syndrome (OMIM:610042)
- CREBBP (CREB binding lysine acetyltransferase): Rubinstein-Taybi syndrome due to 16p13.3 microdeletion (ORPHA:353281, frequent); Rubinstein-Taybi syndrome due to CREBBP mutations (ORPHA:353277, frequent)
- DBR1 (debranching RNA lariats 1): Trichothiodystrophy (ORPHA:33364, occasional)
- DLK1 (delta like non-canonical Notch ligand 1): Temple syndrome due to paternal 14q32.2 hypomethylation (ORPHA:254531, occasional)
- DNAJC6 (DnaJ heat shock protein family (Hsp40) member C6): Young-onset Parkinson disease (ORPHA:2828, occasional)
- EP300 (EP300 lysine acetyltransferase): Rubinstein-Taybi syndrome due to EP300 haploinsufficiency (ORPHA:353284, frequent)
- ERCC2 (ERCC excision repair 2, TFIIH core complex helicase subunit): Trichothiodystrophy (ORPHA:33364, occasional)
- ERCC3 (ERCC excision repair 3, TFIIH core complex helicase subunit): Trichothiodystrophy (ORPHA:33364, occasional)
- FOXG1 (forkhead box G1): FOXG1 disorder (OMIM:613454, 10/10)
- GABBR2 (gamma-aminobutyric acid type B receptor subunit 2): Atypical Rett syndrome (ORPHA:3095, frequent)
- GRIK2 (glutamate ionotropic receptor kainate type subunit 2): intellectual developmental disorder, autosomal recessive 6 (OMIM:611092, 1/2)
- GRIN1 (glutamate ionotropic receptor NMDA type subunit 1): neurodevelopmental disorder with or without hyperkinetic movements and seizures, autosomal recessive (OMIM:617820, 1/2)
- GTF2E2 (general transcription factor IIE subunit 2): Trichothiodystrophy (ORPHA:33364, occasional)
- GTF2H5 (general transcription factor IIH subunit 5): Trichothiodystrophy (ORPHA:33364, occasional)
- HERC1 (HECT and RLD domain containing E3 ubiquitin protein ligase family member 1): Megalencephaly-severe kyphoscoliosis-overgrowth syndrome (ORPHA:457359, occasional)
- HTRA2 (HtrA serine peptidase 2): Young-onset Parkinson disease (ORPHA:2828, occasional)
- IQSEC2 (IQ motif and Sec7 domain ArfGEF 2): Severe intellectual disability-progressive postnatal microcephaly-midline stereotypic hand movements syndrome (ORPHA:397933, frequent)
- LINGO1 (leucine rich repeat and Ig domain containing 1): intellectual developmental disorder, autosomal recessive 64 (OMIM:618103, 5/5)
- LRRK2 (leucine rich repeat kinase 2): Young-onset Parkinson disease (ORPHA:2828, occasional)
- MAN2C1 (mannosidase alpha class 2C member 1): congenital disorder of deglycosylation 2 (OMIM:619775, 3/4)
- MBD5 (methyl-CpG binding domain protein 5): intellectual developmental disorder, autosomal dominant 1 (OMIM:156200, 1/1)
- MECP2 (methyl-CpG binding protein 2): Atypical Rett syndrome (ORPHA:3095, frequent)
- MED12 (mediator complex subunit 12): intellectual developmental disorder, X-linked, syndromic, Lujan-Fryns type (OMIM:309520)
- MEG3 (maternally expressed 3): Temple syndrome due to paternal 14q32.2 hypomethylation (ORPHA:254531, occasional)
- MPLKIP (M-phase specific PLK1 interacting protein): Trichothiodystrophy (ORPHA:33364, occasional)
- NEXMIF (neurite extension and migration factor): X-linked intellectual disability, Cantagrel type (OMIM:300912, 1/7); Epilepsy with myoclonic-atonic seizures (ORPHA:1942, occasional)
- NF1 (neurofibromin 1): 17q11 microdeletion syndrome (ORPHA:97685, very frequent)
- NLGN1 (neuroligin 1): autism, susceptibility to, 20 (OMIM:618830)
- NTNG1 (netrin G1): Atypical Rett syndrome (ORPHA:3095, frequent)
- OPHN1 (oligophrenin 1): X-linked intellectual disability-cerebellar hypoplasia syndrome (ORPHA:137831, frequent)
- PARK7 (Parkinsonism associated deglycase): Young-onset Parkinson disease (ORPHA:2828, occasional)
- PINK1 (PTEN induced kinase 1): Young-onset Parkinson disease (ORPHA:2828, occasional)
- PLA2G6 (phospholipase A2 group VI): neurodegeneration with brain iron accumulation 2A (OMIM:256600, 2/6)
- PODXL (podocalyxin like): Young-onset Parkinson disease (ORPHA:2828, occasional)
- POGZ (pogo transposable element derived with ZNF domain): intellectual disability-microcephaly-strabismus-behavioral abnormalities syndrome (OMIM:616364, 26/35)
- POLA1 (DNA polymerase alpha 1, catalytic subunit): X-linked intellectual disability, Van Esch type (ORPHA:163976, very frequent)
- PRKN (parkin RBR E3 ubiquitin protein ligase): Young-onset Parkinson disease (ORPHA:2828, occasional)
- PUS3 (pseudouridine synthase 3): severe growth deficiency-strabismus-extensive dermal melanocytosis-intellectual disability syndrome (OMIM:617051, 1/3)
- RNF113A (ring finger protein 113A): Trichothiodystrophy (ORPHA:33364, occasional)
- RTL1 (retrotransposon Gag like 1): Temple syndrome due to paternal 14q32.2 hypomethylation (ORPHA:254531, occasional)
- SCN1A (sodium voltage-gated channel alpha subunit 1): Epilepsy with myoclonic-atonic seizures (ORPHA:1942, occasional)
- SH2B1 (SH2B adaptor protein 1): Severe early-onset obesity-insulin resistance syndrome due to SH2B1 deficiency (ORPHA:329249, very frequent); Proximal 16p11.2 microdeletion syndrome (ORPHA:261197, occasional)
- SHANK3 (SH3 and multiple ankyrin repeat domains 3): Phelan-McDermid syndrome (OMIM:606232, frequent)
- SLC2A1 (solute carrier family 2 member 1): Epilepsy with myoclonic-atonic seizures (ORPHA:1942, occasional)
- SLC6A1 (solute carrier family 6 member 1): Epilepsy with myoclonic-atonic seizures (ORPHA:1942, occasional)
- SLC6A8 (solute carrier family 6 member 8): creatine transporter deficiency (OMIM:300352)
- SMC1A (structural maintenance of chromosomes 1A): Atypical Rett syndrome (ORPHA:3095, frequent)
- SNCA (synuclein alpha): Young-onset Parkinson disease (ORPHA:2828, occasional)
- SNRPN (small nuclear ribonucleoprotein polypeptide N): Prader-Willi syndrome due to translocation (ORPHA:177907, occasional)
- SPTBN1 (spectrin beta, non-erythrocytic 1): developmental delay, impaired speech, and behavioral abnormalities (OMIM:619475, 1/29)
- SYNGAP1 (synaptic Ras GTPase activating protein 1): SYNGAP1-related developmental and epileptic encephalopathy (ORPHA:544254, occasional); Epilepsy with myoclonic-atonic seizures (ORPHA:1942, occasional)
- SYNJ1 (synaptojanin 1): Young-onset Parkinson disease (ORPHA:2828, occasional)
- TARS1 (threonyl-tRNA synthetase 1): Trichothiodystrophy (ORPHA:33364, occasional)
- TBR1 (T-box brain transcription factor 1): intellectual developmental disorder with autism and speech delay (OMIM:606053)
- TET3 (tet methylcytosine dioxygenase 3): Beck-Fahrner syndrome (OMIM:618798, 6/6)
- TTC19 (tetratricopeptide repeat domain 19): mitochondrial complex III deficiency nuclear type 2 (OMIM:615157, 1/4)
- TUBB3 (tubulin beta 3 class III): Cortical dysgenesis with pontocerebellar hypoplasia due to TUBB3 mutation (ORPHA:300570, occasional)
- UCHL1 (ubiquitin C-terminal hydrolase L1): Young-onset Parkinson disease (ORPHA:2828, occasional)
- VPS13C (vacuolar protein sorting 13 homolog C): Young-onset Parkinson disease (ORPHA:2828, occasional)
- WARS2 (tryptophanyl tRNA synthetase 2, mitochondrial): parkinsonism-dystonia 3, childhood-onset (OMIM:619738, 1/6)
- ZMYND11 (zinc finger MYND-type containing 11): intellectual developmental disorder, autosomal dominant 30, with speech delay and behavioral abnormalities (OMIM:616083, 5/7)

Further genes annotated to more specific terms (6):
INPP4A, NAV3, NLGN3, UBR5, NLGN4X, RNU2-2

Phenotype: Reduced social responsiveness
A reduced ability to participate in the back-and-forth flow of social interaction appropriate to culture and developmental level, which is normally characterized by an influence of the behavior of one person on the behavior of another person. This results in difficulty interacting with others through emotional, physical, or verbal communication.
Identifier: HP:0012760
Synonyms: Impaired social interaction; Impaired social interactions; Impaired social reciprocity; Poor social interactions
Parent terms: is a Abnormal social development
Child terms with annotated genes: Reduced ability to form peer relationships (3); Reduced social smiling (3); Reduced social reciprocity (1)
